Fibrosis Of Pancreas
Homo sapiens, Harmonizome dataset DisGeNET Gene-Disease Associations

Link: https://www.disgenet.org/browser/0/1/0/C0267952
Set type: disease
Association: gene-disease associations curated from genetic association studies
Measurement: genetic association by data aggregation from genome-wide association and other genetic association studies

Genes (68):
ACE, ADH1B, AHR, AHSA1, AIMP2, ALDH2, ARTN, B9D1, B9D2, CALCA, CC2D2A, CCL2, CCN2, CELA3B, CEP290, CEP55, COL1A1, CRK, CSPP1, CYP2E1, DECR1, DYNC2I1, EDN1, EGF, EPHB2,
GRAP2, GREM1, HAMP, HSPA4, IL10, IL13, IL22, MAPK1, MAPK14, MAPK8, MKS1, MMP14, MMRN1, NGF, NLRP3, NOX1, NPHP3, NTRK1, PLA2G2A, POLDIP2, PRPS1, PSME3, PTEN, PTRH2, RB1CC1,
REN, RNF19A, RPGRIP1, RPGRIP1L, SMAD5, STX12, TCTN2, TFF1, TGFA, TGFB1, TGFB1I1, TLR4, TMEM107, TMEM216, TMEM231, TMEM67, TXN, WDPCP
